Factor: GATAD2B (GATA zinc finger domain containing 2B)
Organism: Homo sapiens
Source: GTRD 20.06 (part 7 of 7)
Method: at least one ChIP-seq meta-cluster of the factor in the promoter, -1000 to +100 bp from the transcription start site

Bound genes, continued:
ENSG00000172014, ENSG00000267191, MCF2L, POLE, ENSG00000274606, USP12, TAPT1-AS1, NCOA5, AC118658.1, PGAP4, ENSG00000283430, TMED10, FLCN, ENSG00000245958, RBM38, RN7SKP175, ITGAV, ENSG00000258741, PARP8, HHLA1, MEGF9, HMGA1, Metazoa_SRP, EBI3, FRMD7,
SAYSD1, ARHGEF17, ZZZ3, THAP2, PPP1R3A, LEPROTL1, CNTFR, DNAJC19, ITGA11, RNVU1-31, GORASP2, MORN3, PEX14, ENSG00000202360, CPNE2, ZNF470-DT, LOC729998, NISCH, MESP2, PSD2-AS1, BAZ2B, MINDY2, TEKT2, KLHDC1, CBR1,
HPDL, PAPOLA, COX6B2, CNNM4, UNC79, MZT2A, SDSL, AC005288.1, DIP2C, NAXE, CRISP1, NAA25, FSTL3, NDUFA6-DT, SNX6, RAP1GAP, TRAV12-2, TIMM8B, ERICH6, ENSG00000234775, NRXN1, ZNF638, ALCAM, CLU, NMT1,
SNRPA1-DT, TSPAN14, ANKRD52, ZNHIT1, ENSG00000185168, AC092143.2, DNAAF9, ENSG00000253111, TRBJ2-7, TMEM127, PTGR1, EPSTI1, USP28, RPL36, FUS, C1QTNF12, GSTP1, MAST3, MKKS, FAM193A, LINC00629, CREBBP, EML5, ERCC5, SYNRG,
SGPL1, ENSG00000248949, FTCD, RN7SL272P, TRIM8, H3C5P, CCNJL, RN7SL38P, SLC25A44, MTCO3P16, STIL, CCDC190, UBALD2, AL365181.1, DNAJB6, ENSG00000235371, SFTA1P, ENSG00000279813, TRIM59, LINC02210, LY6S-AS1, CDC23, ENSG00000277602, LOC105371062, IFNGR1,
POT1, STKLD1, ZNF467, NUCKS1, RFFL, STX18-AS1, MDGA2, CELF4, SYT5, ENSG00000263627, RCOR1, KATNA1, LOXL4, SLC17A9, INPPL1, COX6A2, PAWR, AC233280.1, ATP7A, ZFP90, RCOR2, VEGFB, SLC71A3P, DCXR, MACF1,
ABTB1, CALY, TOP6BL, ENSG00000188850, MRPL53, IFIT3, ENSG00000248235, DPY19L4, NOB1, RFX4, LOC105372430, ENSG00000233117, RPTOR, ENSG00000218347, UBA1, AP005432.2, ACAT1, SUSD6, ACCSL, ZNF296, GOT1-DT, AC068789.1, CFAP210, REPIN1, HINFP,
AC090589.3, G6PD, MRRF, ENSG00000214106, ENSG00000258998, ENSG00000242162, GOLGA1, RAP1GDS1, NCBP2-AS1, THEM5, FBXO8, RNU6-925P, ENSG00000254843, ENSG00000267001, PPP4R2, PTPRD-AS1, ZNF599, UBE3B, ING4, QSOX1, ENSG00000255725, AC084864.1, JAKMIP1, SORT1, PDP2,
CPEB1, VPS36, LINC03034, ACADL, ENSG00000279742, IRAG1-AS1, ERF, SLC25A36P1, AL357093.1, GEM, KIF5C, SLC67A1, PMS2CL, AP001178.1, AL162713.1, ANKRD36, ENSG00000259579, ENSG00000213110, ARMC2, AC012615.5, PACSIN1, ENSG00000261717, CETN3-AS1, MAPK4, SAXO6,
MIR181C, ENSG00000125695, RNA5SP363, AC104779.1, CACNA1G, MYOM3, SH2D7, ENSG00000273154, ERCC8, AL355076.2, BLOC1S6, ENSG00000267002, CX3CL1, KAT14, PDP1, AL442128.2, TLN1, LOC124905349, NAA20, TUBD1, EPM2A, SLC48A1, STEAP4, GRAMD4, ECHDC2,
INVS, METTL25, FRMPD4, BLOC1S3, ENSG00000256100, ENSG00000234548, UNC45A, AC093249.2, DRD3, LOC124903667, TRBJ2-4, ENSG00000186448, CLIP1, ENSG00000283253, CDKAL1, CLK3, TEDC1, MIR5684, HRCT1, KCTD16, ENSG00000228380, AC020910.5, KNTC1, NRN1, MAP3K3,
CHMP3-AS1, PRRC2A, AC016907.2, MIR4727, DNAJC17, ENSG00000253382, SACM1L, EPRS1, EIF2AK2, SMIM22, BFSP1, S1PR5, MRPL50, CCNF, GGT7, ENSG00000231170, APCDD1L, ENSG00000267764, CNOT2, AL138995.1, GFAP, ENSG00000279405, CERS2, TENT5C-DT, ENSG00000218283,
SOD1, ENSG00000271784, FBXO27, MARVELD3, BMPR1B, GSG1L, ZNF350, JRKL, ELOVL1, TAMM41, UGT1A6, MGME1, MCOLN1, SLC44A3, COMMD3-BMI1, AC011500.3, ZNF830, LIF, AL080317.1, RMDN2, AC099811.5, ENSG00000103472, ZNF623, RNA5SP246, ENSG00000270870,
H2AC7, PIEZO2, AL078599.2, DUSP23, RNF39, AC009228.1, RIOK1, EFTUD2, ENSG00000230375, TAF4, SLC27A5, ADORA2A, CFAP77, KCNK1, RBM4, TMEM18, FGGY, FHL2, PEX10, TRAPPC11, NOTUM, LOC100506235, ENSG00000227195, KCNK10, ABCF2,
PRELID1, KHSRP, MUC16, RPL29, DNAAF10, NKIRAS2, DEGS1, TBC1D2B, DNAJC16, WRAP53, MIR5787, RNU6-914P, SERTAD3, AC093152.1, ADAP1, CRYBG3, EDARADD, CCND2-AS1, LCP1, KCP, TNFRSF1B, AC141002.1, DLST, RCC1L, SKIC8,
MIR4477B, TRIP4, ZNF550, OGDH, ALOXE3, ARHGAP22, MIR762, ARPC3, AC068025.1, SMAD9, GNB4, ECM1, ANKRD30B, ZNF749, SNRPF, RAMP1, LOC101929372, POLK, NELL2, NDUFAF6, IRF5, LINC01502, NTM, HILPDA, YTHDF3P1,
AKAP17A, ENSG00000282933, LOC105372165, XRN1, SRSF4, GNG7, HEIH, MIR3181, ENSG00000269145, NUP153, NPIPB8, CCDC88A, ADNP, AL031848.1, ENSG00000265293, RAD50, GJB5, KLHL35, CCNQ, NBPF12, LHX9, ENSG00000251396, AL354811.1, APBA1, LOC101927822,
SEMA4G, ZNF321P, CHSY3, MBOAT7, FGD6, PCGF5, SPDEF, MIR1343, SGCA, SGMS2, TZMP1, MSH2, LY6G5C, RPL7P50, PCDH18, SPATA12, ENSG00000277496, MT-ATP6, CDH24, AC113146.1, LEFTY1, S100PBP, CLMN, GML, MROCKI,
SUSD5, ANKRD55-AS1, AC022007.1, AC007663.3, SIRT3, RANBP3L, TRMT61A, RPL13P5, RRP1B, GFM1, CRK, SLC25A33, TMC7, MAN2A2, LCA5, PROX1-AS1, DUBR, ANKHD1-DT, PIK3CA, HUS1, RARG, NLRX1, RNA5SP20, ATG4C, CHRNA7,
MIR16-2, DYRK2, GUF1, STX11, PPP2R5C, ARHGEF19, ENSG00000272657, GJD2, DDX10, GRTP1, FBRS, AZGP1, DDO, CDCA2, LOC124901355, AL391988.1, CDK10, AC242426.3, IMPDH1, AP000894.4, BNIP3L, ENSG00000250848, CYTH1, LUZP1, SLC52A2,
CCR5, DPCD, HNRNPA1, ABCA7, PREX1, COL27A1, EAF1, CYB561, CELF1, METRNL, WNK4, RN7SKP195, ELP6, PPM1E, AC025031.3, CLINT1, LINC01392, RBM26-AS1, NOLC1, CCR7, ZNF75A, PTPRG, GEMIN8, ENSG00000271714, FARSA,
ATG3, LINC03100, LTBR, MARS1, PLK5, HERC6, CDH11, ZNF587, AC074135.1, LACC1, ENSG00000268510, ERC2, ABHD15, PNPLA7, CXCR4, PKIG, HHIP, KDF1, UHRF2, CEP43, EPCIP-AS1, MROH5, ZFYVE21, MIR4437, SEPTIN7P1,
NME9, ABCA15P, BCL10, ZNG1A, AC096577.1, CKAP2L, HDAC4, LMBRD2, TWF2-DT, MRTFA, ENSG00000229539, PPARD, SOX13, FTOP1, ENSG00000251537, ENSG00000280238, ZFTA, ENSG00000234336, ETFA, NBPF14, PNRC1-DT, GRK5, DPH3, PIGH, ENSG00000280153,
CHIAP2, ENSG00000272145, TFR2, ZNF692-DT, NALCN, AC093591.2, AC007686.3, U2SURP-AS1, MIR584, IFT57, AC010205.1, LITATS1, RHBDF2, TRAF3, EIF4E, ZBED8, MRFAP1L1, NEFH, ALDH1B1, BIVM, YAE1-DT, ENSG00000253695, KRTAP9-8, CXCL3, SON,
MAP2K6, RP9, AC020908.1, SLC12A9-AS1, AC011352.3, EEF1A1P23, ENSG00000260101, ENSG00000224680, MIR6851, SRSF6, MTMR8, ENSG00000233143, FAM120A, OXSM, NECAB3, ARRDC4, SPRED1, CLPSL2, RNF103, MYCN, MTNR1B, CCDC61, HNRNPA2B1, KLHL22, ENSG00000226330,
AC087623.3, RN7SL346P, SNHG7, HIP1, HOXB-AS3, AC018558.2, STAG3L5P, HMGCL, OSBPL10, GLB1L2, BTF3, AADACP1, DIPK1B, ARHGAP44, RPL31P33, SNORD56B, TRNAU1AP, ENSG00000254181, H2AC10P, DRC7, ENSA, ENSG00000230731, VN1R64P, SNORD35B, AC140725.1,
WAPL-DT, SLC4A3, TMSB4X, AC006159.1, ELL3, AL022323.5, CHERP, CCL3-AS1, DNAH11, ENSG00000236908, PLEKHA3, PAX9, LOC101927468, EMP3, AL355803.1, SAFB, PCBP1-AS1, DENND11, RNU6-176P, AP004609.3, TSTD2, AC046143.2, STYXL1, CCT2, RANBP3-DT,
ATP13A3, ARL16, CECR2, PPP1R35-AS1, AC010894.3, AD000671.3, AC011891.2, ENSG00000224786, CSRNP2, ENSG00000228288, MECP2, LOC105376219, OTOG, DYNC2I1, LINC00327, GARRE1, ENSG00000220130, SBNO1-AS1, MSI1, ENSG00000276722, OSR2, AL139383.1, ENSG00000227702, AL136115.1, RETREG2,
CCT8, FBXO6, PLD2, VSTM2A, ENSG00000273345, TEX22, ALKBH4, VCPIP1, OR2J3, UQCRQ, FLJ38576, DOCK7, PAQR5, PIH1D1, NAA15, ENSG00000260714, FYRD1, CSDE1, DARS1, COMTD1, ARHGDIG, ENSG00000279840, KAT8, DIRAS2, AC104695.4,
ABCC10, CLPB, AL160411.1, CCDC159, ENSG00000258665, ZNF672, EIF2D, SAP30L-AS1, AC009041.1, PDS5A, EHD2, RNF4, PSD3-AS1, PRDX6, TGFB3, MOB1A, ZNF250, AHDC1, AC092069.1, TBX1, CACTIN-AS1, PLRG1, TRBV13, SLC16A5, ELF2,
USP46-DT, RNF213-AS1, DOCK11, CNTLN, MCMDC2, PPP1R42, ENSG00000219150, PKMYT1, SECISBP2L, YWHAE, NUDCD1, MDK, SAILR, MIB1, EEIG2, MAN1A1, RNA5SP110, ENSG00000226965, FPGT-TNNI3K, WFDC3, CSMD3, ZNF575, PARP1, CTBP1, AC139493.2,
LINC02244, MX2, AC005229.4, ZNHIT3, SCGN, AC010266.1, CALM3, NPB, TMEM39B, FGD3, TYMS, EIF3I, CASC11, TUBA8, ENSG00000236519, CSRP1-AS1, ITIH4-AS1, BUB1B, ESD, TRMT1, RYR3-DT, RPL5, NGDN, IRAK3, ENSG00000255835,
FMN2, NSUN4, HGH1, LINC01537, AP000350.6, GTF2H3, COMP, ANKRD55, CAPN7, ANKS6, AC094105.1, FOSL2, ZC3H12A, MCOLN2, EPS8, RN7SL419P, CACUL1, ENSG00000255432, CLK1, ENSG00000279884, PAN3, EFHB, MT2A, NAA60, DPP7,
ENSG00000264488, BTAF1, CCDC157, ZNF816-ZNF321P, RBIS, SKAP1, MPRIP, LINC01906, ADAP2, LZTS2, AL356740.1, LINC02142, AC067750.1, KIF18B, KMT5A, ZBED3-AS1, POC1A, AL449423.1, ENSG00000248515, ENSG00000228081, MED31, AOX2P, HLX, OXA1L-DT, PTPRN2,
DLGAP4, SDF2, AC008764.5, ENSG00000270929, BOLA2B, ERCC4, MPDU1, SPC25, ASB9, LOC105371757, COX11, ECE2, DKFZP434A062, SNHG26, PTK6, FAM149B1, C12orf43, MAP3K21, PIGO, EXOC4, ENSG00000277466, ENSG00000245910, AC012360.2, SRGAP3, ENSG00000272525,
LIMS1-AS1, PKD1, ADCK1, NCOA2, ELMOD2, AL353651.1, ENSG00000272994, KRTCAP2, MIR210HG, CKAP2-DT, ACVR2A, ZNF22-AS1, ENSG00000216347, NRARP, C9orf43, PODXL, SEMA3B, SLC5A9, MAMLD1, CYTH2, AASDHPPT, RPL7AP16, ZC3H14, ENSG00000258457, RN7SL650P,
ZNF580, ABCC5, ARL4D, FAM43A, CFAP69, ANO2, UCK2, HNRNPA3P10, IRX4-DT, NDST1, AC025287.2, ENSG00000260338, TSC1, ERMP1, CEP97, STAM2, TRIM32, EID2B, GEMIN4, RNVU1-3, NELFA, TMX1, FBXL6, ENSG00000226024, MAP3K2-DT,
ULK4, ENSG00000231210, TGIF2, ISM1, MLPH, LINC00839, ING2, TM6SF1, ANXA2, ENSG00000235645, WDR24, FAM86GP, BAHCC1, AL080316.1, LOC100419913, ATP11C, WAPL, RAG2, LINC02352, SERTAD4, TRAPPC14, ENSG00000261067, MIR5188, TAF15, CAMKMT,
PCGF3, LINC02901, ABAT, ALG9, ENSG00000230555, LOC105371240, COL7A1, ICA1, LINC00664, Z97653.1, LOC124906196, ERP27, SOCS5, GABRR1, POLR2I, LINC00479, EPS15-AS1, ENSG00000260352, AC010809.2, TRBJ2-2P, LOC105274304, ULBP1, TMEM263-DT, LINC02280, MRPL41,
MAP3K15, ENSG00000279616, GRIP1, EPCAM, MIR587, LINC00665, LOC100419762, ENSG00000216906, MX1, PRPF4, LINC01031, DNAAF5, ENSG00000249743, ZNF433, GSTM4, ENSG00000256083, CDKL3, PTPRN, CALD1, ENSG00000266708, LGALS3, TBC1D22B, FMC1-LUC7L2, CPB1, SNORA17B,
ATAD2, ZNF30, MKLN1-AS, POU2F3, KLF14, JSRP1, RELT, IL23A, ENSG00000237160, NCOA3, CYP2A7, ENSG00000279481, ENSG00000240429, DZANK1, AL357518.1, ASCC3, FSIP1, PNPLA6, MBNL3, LINC02762, RAB5C, RNVU1-27, EXOC3L4, C16orf46, ENSG00000260455,
GLIS3-AS1, TUT4, ARL14EPP1, DPY19L3, RTBDN, ENSG00000272438, ENSG00000269514, PAFAH1B3, RMI1, ENSG00000214111, SLC38A3, ALKBH1, CFAP73, LTC4S, RNPC3, LINC02392, DRAM2, SELENOI, FN3K, PFKFB4, LAMB2, MDM2, RNF122, FRMPD1, TREML2,
COX8A, HSPG2, MTX3, LCLAT1, SCAF4, LINC02226, AL138916.1, SNX27, ENSG00000224324, ENSG00000236021, SOCS4, KLC2, ARRB2, RNF5, ADPGK, LOC101928053, RNF115, AC012313.5, AATF, CCDC127, CHMP7, CTPS2, ARMH3, AP000911.1, ASPG,
AL359182.1, ZFP69, KIF21A, THAP5, KCNQ1OT1, TMED4, ENSG00000229334, ENSG00000258539, ARL14, LINC-PINT, COL4A4, VAMP4, VGLL1, ENSG00000215905, NEPRO-AS1, SP140, NXPH2, ANTXR2, TMEM181, ENSG00000249427, NSMCE2, ISM2, AL162171.1, ANKAR, GMFB,
TLCD4, ADRM1, MAHAC, ZNF836, AC105137.2, AC133550.3, ENSG00000265451, RMC1, FHAD1, ILRUN-AS1, RAB27B, CSTF2, LUC7L2, BBLN, AP2S1, GYG1, NLRP1, ENSG00000278406, FBXO16, SLC12A4, RGMB, KCNH2, SPX, SLC24A1, PTPN7,
ENSG00000249494, EXD3, SIDT2, AC012073.1, ZNF573, ATXN2-AS, DDX11, TRGV1, SLC3A2, MKI67, SLC41A1, MIR4422HG, ANO3, RN7SKP293, ZNF468, TRMT10A, ENSG00000272721, ARMH4, NECTIN2, ENSG00000271598, PALMD, BMERB1, PSME1, ENSG00000271576, YPEL3,
GATAD2B, ABCG8, ENSG00000196741, SH2D4A, LINC02747, TBC1D8-AS1, UNC13B, INTS11, ENSG00000230309, PTS, AP001619.1, TMEM238L, UIMC1, POLR1F, ENSG00000228751, SPEG, MIR548AG2, KLF2-DT, DLD, AC063976.1, DLL4, C8orf88, WDR43, SDR42E1, ALG14,
CDK5R1, IDH2, AC023908.1, TM7SF2, FARSA-AS1, PRELID3BP4, ENSG00000226968, FGF9, RPL36AP52, CD80, RNU1-134P, ENSG00000267699, TIMM29, EIF4G1, RRP1, MAP4K5, SLC2A9, AL357033.1, BOK, MIR7845, LOC124901220, LRRC1-DT, TMEM116, NARS1, AC097639.1,
MAP1S, PPP5C, ZGRF1, ENSG00000217120, STAT3, RPL14P4, ENSG00000271918, NFATC2, MIR4522, ZNF488, SNHG33, SH2B1, CYP39A1, FNTA, MAP3K11, AL356441.1, SNORD60, TGFB1, UBE2E2-DT, ENSG00000236439, TMEM120B, CASTOR1, MIR17HG, TUBB2A, ENSG00000253603,
ENSG00000225880, KLF5, ENSG00000283143, ENSG00000261886, ENSG00000241592, PWP1, ENSG00000242797, P3H2, ALG10B, NARF-AS2, DCAF6, ATOH7, OPA3, TMX4, ZBTB20, PHYH, SUGT1P1, ENSG00000223559, CLDN11, YTHDF1, MIR765, BMS1P1, NUP210L, RARS2, SYTL4,
NCOA7, NXPH3, SEC61A2, ENSG00000232314, GLUD1P2, MAP3K9-DT, CIBAR2, ENSG00000275198, ENSG00000274051, PKD1P3, C1GALT1C1L, IL6ST, PTGES3, CAMKV, DHX57, MTF2, KIF22, RAG1, PHOSPHO1, TSPAN12, JTB, MIR3153, AC121338.1, LMCD1, ATP8B1-AS1,
LZIC, WDR97, RPS20P25, IGLV3-21, TMX2, ZNF292, AC010976.1, TECR, MIR1915HG, ENSG00000244541, GLB1L, ENSG00000228933, THAP6, FBXO34-AS1, AC090198.1, BICD2, B4GALT1, ENSG00000270982, RAP2C-AS1, BORCS7, ENSG00000267322, MT-TV, SGPP1, ABHD3, TRDMT1,
TLX1, RFX1, ENSG00000239280, LDAF1, ENSG00000164053, SUCO, GALR1, TIMP1, SEMA3D, AFG3L2, PEX26, AL160291.1, Z85994.1, AC099681.2, NCSTN, S100A12, DNMBP, RHOA, ENSG00000278621, CROCCP2, CHL1, RAB5A, LINC01931, AL359555.1, SHMT2,
ZBTB25, HNRNPM, RDX, LRRC1, ENSG00000171714, OLFML2B, INAFM2, PRPF40A, NBR1, SLC4A1AP, HNRNPD, AC106028.2, AC015712.4, AL391834.2, ENSG00000263873, SH3GL1, RETREG3, H4C8, HSPE1, ZFHX3, AAK1, CYP2W1, EIF1B, AGPAT3, TMEM260,
RNF216P1, GPR157, INPP5F, RPL10AP1, FOCAD-AS1, GTF2IRD1, ZNF408, INO80B, PFDN5, FEZF1-AS1, SEC23A, MIR203A, AC091062.1, SHQ1, RN7SL45P, GHET1, ATE1, MIR5197, HSPA2-AS1, STOML2, GALNT9, SASS6, ACTR2, PDS5B, WDR26,
SNORA44, UCP3, RRP9, E2F3, MRM3, GRID2IP, RNU6-1181P, AC007655.1, IPO5, WASF5P, ENSG00000236567, FAU, CFAP410, LINC02643, ADRA1A, SPIDR, MYBL1, CREB3, NDUFB4, NFE2L2, TMEM238, CRYZL2P, RPS27, AC093503.1, ENSG00000275163,
PHB1, RNU6-1276P, RN7SL415P, CHD4, ENSG00000245468, MLLT6, AC107909.1, ATP6V1B2, NRF1, ENSG00000280137, PSME2, FAM24B, BIN3, LRP10, RPL36A, RSPO3, CCDC14, PDE4B, WDR64, KIF15, ENSG00000274430, PARN, CHMP2B, MANCR, RFWD3,
MTO1, PHF7, GPSM2, NT5C, AC021549.1, PITRM1, PPA1, TBL3, ENSG00000272896, LRRC75A, LOC100130748, AL360182.2, ENSG00000238058, CACNG2, TMEM91, ENSG00000227110, CMTM8, MIR9-3HG, ZNF561-AS1, FUCA1, CCDC88C-DT, SLC39A13, DDX11L2, MPLKIP, IFT25,
EPHX2, PTPA, PPDPF, BCDIN3D-AS1, PRKCB, KLHL6, AC144836.1, POP5, NHLRC1, BICDL2, SYBU, LOC124903629, FGFBP3, EMC4, ZNF396, ARHGAP23, ADAMTSL4, MTIF3, ABHD12B, NKAIN2, SSBP2, MIR1915, NRG1, ACSF2, PCYT2,
CARD8, AL138966.2, ENSG00000236773, C2orf42, CYP2T3P, ENSG00000183586, SMARCAD1-DT, AL121906.1, MYO3A, ID4, AC118553.1, IL12RB1, UBE2L6, AC134043.2, ARL3, AC023300.1, ENSG00000253135, HIRA, AL359711.2, SLEAR, AC008738.1, ZDHHC2, CEP76, FZD4-DT, TRIP11,
FYB1, ORC3, STARD4, PPP1R37, ENSG00000263096, SLC10A7, UBE2E2, CKB, TMEM259, RNU1-18P, NUCLEOLIN, RPL21P62, MARCHF1, UTP11, LOC107986277, CASKIN2, MIR3178, SLAIN2, FKTN-AS1, DUSP28, ZNF649-AS1, ZNF362, MRPL39, NMRK1, TMEM263,
PDLIM1, AC009720.1, ENSG00000249421, ENSG00000232098, SLC25A42, NFKBIE, VIRMA-DT, AL161782.1, SEPTIN7-DT, PRDM6, FUT1, UBAP1, PLEK2, ONECUT2, AP003059.2, UPP2, TOR3A, CCPG1, CEACAM16-AS1, H2BC12, CLOCK, CEP112, RNU6-505P, ENSG00000260233, FNIP1,
LNPEP, ENSG00000269945, RPL31P24, MED9, KCNJ2, ENSG00000261420, KBTBD3, ENSG00000258285, HOMER2, ENSG00000226510, STX4, SNX30, MAEA, CXCL8, TM2D2, ZNF44, SEMA7A, SNORD45C, TSSK3, WDR46, DUSP22, ENSG00000259242, EPC2, FGFR4, UBL7-DT,
MINDY1, PDLIM4, RNFT1, GTF2H5, ENSG00000259164, ALPL, DLG4, CCT6B, EMC8, MAFG, RNF220, XPNPEP3, CGB7, SRM, CEP78, MON1B, GAD1, DNAJC10, FSAF1, KCNT2, LOC124905134, RPL7AP82, SPRYD7, BAG3, MIR574,
TRAJ5, ESAM, SART1, SP140L, ZNF260, ENSG00000280050, MLLT10, PKM, ENSG00000158747, ALDH3A1, FTSJ3, ESYT1, PSG5, GLE1, NKAPP1, MYCBP2-AS1, DMWD, TMEM50B, POLD4, SMARCA4, KLHL20, ZFP36L1, BLTP2, CXXC5-AS1, ENSG00000224825,
ATP8B2, AL035420.2, MGST3, ENSG00000278678, PHF24, ENSG00000226803, CYP4A11, MEIS1, FTH1, CCDC86P2, RBBP6, SLC44A4, IPO11, ENSG00000250159, LINC00628, AL592464.1, TRAJ49, DYRK3, ARL5B, LINC01895, ENSG00000253413, MCM8-AS1, EPB41L4A, MIR4279, TESK2,
PRO1804, C2CD5, BTBD6, CCAR2, RNF2, DHTKD1, TTC21B, ENSG00000234816, IRF9, IKBKB, AL008718.2, ENSG00000237451, ENSG00000225138, FNBP1, TIPIN, LINC02532, AC092941.2, SDHAF4, UNKL, LOC105371956, NDC80, SNRPD3, ENSG00000232114, MTFR1L, LDHB,
L3MBTL2, ENSG00000223503, ILF3, PPP1R14B, KRTDAP, ALG6, ZNF879, XBP1, ADPRS, LINC01964, LOH12CR2, ENSG00000237054, SEC24A, ENSG00000217268, SNTA1, LINC02983, ENSG00000258465, FER1L4, RASAL2-AS1, LOC101929657, SELENON, ENSG00000280836, SCYL2, TNS2, DKC1,
DTNB, GPSM3, RAB3A, PPP1R26, ENSG00000259088, CENPT, ENSG00000245112, PITX2, PDXK, MEIS2, TBC1D10A, ACSL5, EXOC7, SPN, SNAP25-AS1, ENSG00000259363, SLC35F1, RGS10, C19orf48P, LBHD1, INTU, DLX1, TGFBR1, TMEM190, PCNX4,
C1QTNF3, SALL4, AC078850.2, SMCR8, IGF2R, NUP214, CCND3, ENSG00000242849, THBS4-AS1, RNF135, RNU6-924P, FANCA, CYP27C1, CRADD, PPP1R13B-DT, MIR648, PACSIN2, DICER1-AS1, TNIP1, PINK1, BRD7P2, RPL21P23, KPNA4, MPZL2, ING2-DT,
ZNF608, BLMH, AC079209.2, MYO5A, ENSG00000233203, ZNF581, ENSG00000223774, RNF10, ENSG00000274259, ZNF860, CFAP206, LINC01555, POLR1C, RPL13AP13, MBOAT1, ENSG00000255515, RNA5SP304, ALKBH6, ENSG00000279995, LRRD1, AQP9, C1QL1, RPL23AP62, AC114488.3, PSAP,
TMX2-CTNND1, AP003419.3, DPF3, FHOD1, AQR, EIF3B, RSRP1, ENSG00000216781, CLNK, TOMM7, LINC01920, ENSG00000272853, ITIH5, FGR, AL135786.2, ALG5, TBC1D19, PLCD1, AC007250.1, CYP3A7, CHMP4A, KRT18P32, GSTM2, MPP2, NAE1,
SLC37A2, CWF19L2, RAD18, ATP6V0D2, ECHS1, GPBP1, GPX4, NRM, RYR3, CDH3, AC068987.2, LIMS1, CAPN8, PPIL2, SLX9, THAP7, ENSG00000275038, LOC100996437, ADGRG6, LAMB1, MIR9-1HG, ENSG00000251548, AC073263.1, CRY2, MIR5195,
MGLL, BICDL1, ENSG00000228917, STAMBP, SETBP1-DT, YEATS2, PIP4P2, ARG2, TSLIG2, IGFLR1, GPNMB, TMEM268, LOC101927708, ENSG00000272205, SUGT1P4-STRA6LP, GCC1, ARTN, TBC1D20, AL356488.2, ENSG00000281039, PEX11A, ATAT1, TP53I13, COL8A1, ENSG00000250644,
PPP1R12A-AS1, ENSG00000272692, TUBGCP4, IRF2BP2, LUM, LINC02343, C9orf78, TATDN3, ENSG00000279748, SLC25A6P6, NUDCD3, B3GAT3, PLXNB3, SETMAR, MST1L, MIR4726, HLA-F-AS1, LINC01270, LINC01572, MAT2A, POFUT2, AC010525.1, TTC14-DT, AC245884.10, GOSR1,
LINC02612, AC005972.3, ENSG00000263212, ATXN7L3, FKBP10, AC020558.1, NR2F1, SNX2, ENSG00000260650, PHF23, LOC401442, RPL34-DT, RECQL4, THBS3-AS1, LANCL1, SPIRE2, SLC35B1, PREP-AS1, ENSG00000271680, ECI2-DT, LINC03014, SKIL, RNA5SP307, MRPL20-AS1, AL157937.1,
CFAP300, TERF2, CAPRIN1, FENDRR, LINC02458, RPL34P29, RPL6P17, ENSG00000223635, SF3B3, PUM1, RPS10, ENSG00000250629, DYRK1A, ARFGEF1-DT, TMEM25, UBR1, SLC16A4, ENSG00000197536, SNCAIP-AS3, NDUFC2-KCTD14, ENSG00000218173, HARS1, ENSG00000229961, RNU6-960P, PEX11B,
MT-RNR1, QTMAN-AS1, ENSG00000203761, MRPL24, AC005546.1, ENSG00000271991, ARHGDIB, HYI, YWHAG, AC120024.1, ENSG00000249085, SLC8A2, IAH1, S100A2, EFCAB11, KCTD20, DAPK2, RPL7AP4, SNORD100, AGL, CENPF, ENSG00000280987, GPATCH11, ORC5, ENSG00000254010,
TRAF3IP3, SYNJ2BP, RB1, PTP4A1, ENSG00000272195, TSTD3, RRP15, AC079328.2, ANKRD53, ZSCAN23, PRIM1, PRDM13, AL513327.1, RRAD, PPP1R12C, NOTCH2, IL12A-AS1, FAM228B, PAQR8, PRDM1, GTF2E1, MMEL1, EEF1A1, HSP90AA1, AQP11,
CPNE8, KLHL21, AL645924.1, AL033528.2, ENSG00000280671, ENSG00000258101, NIBAN1, ENSG00000218586, RSPH6A, ENSG00000255073, LXN, NIPSNAP2, LINC02090, BCL2L2, C19orf12, ENSG00000243766, LINC01782, LINC01399, RPL6, IER5L, RNVU1-19, TNFSF4, AC021242.3, AC026790.1, CDK14,
AL049555.1, SUGP1, SANBR, LOC390332, TMEM106C, RIMS3, C19orf44, ISLR, SLC13A3, FBXW9, MGAT1, OR4G3P, NCAM1-AS2, SIX2, CDK13, AC105020.5, POPDC1, SAMD4B, UFSP1, SIRAL1, DAXX, HDAC11, UGDH, HAS3, DRD1,
ENSG00000229754, LOXL3, ENSG00000240132, EFNB1, ZFAS1, SRPRA, RPL34P10, RPS2P37, RNU6-1266P, RAB15, ELAVL2, AC116021.1, TGIF1, SLC12A2, EIF5A, SSB, PLBD2, IL33R, KIAA0930, TBC1D16, LAT, TSPAN9, NOL3, ATP5MJ, ACTR8,
AP000936.1, GAK, MAP7D1, TMCO4, PTPRD-DT, XPO6, AC100778.2, ENSG00000259565, MGST2, ARHGEF10L, NPPB, RNU6-933P, RPS5, ENSG00000267552, ENSG00000267530, RBM18, C15orf62, ENSG00000272645, HCG15, NDUFS5, AGTPBP1, SLC7A9, NIT1, AP001363.2, WFIKKN1,
ENSG00000243538, EPHA2, RABIF, FOXC1, SLITRK4, PPFIA3, MSANTD4, TTC9C, TPTE2-AS1, RPS21-DT, HAUS5, SNX7, MMP2, FKBP7, CCDC126, VPS45, TM9SF2, SPEF1, ARHGEF12, LOC101928796, SUPT5H, DTX4, HCK, PTPRE, ENSG00000246898,
ENSG00000267681, CENPA, DNAH3, FAM3A, CC2D1A, TFF2, MZT2B, SNRNP48, ENSG00000270299, ROR1, GOLIM4, RN7SL672P, AGK, RNU4ATAC6P, LINC00112, HECTD2, TRBV20-1, GPC4, PYROXD1, RNU5E-3P, H2AZ2, METTL17, SNX32, DPYSL5, DSTYK,
NEDD8-MDP1, MT-ATP8, SPHK2, ENSG00000237126, SUSD4, INTS9, ENSG00000142539, XRCC2, POM121C, BEND3, ZNF143, RNU6ATAC, WDR87, RASL11B, CLIP4, FYN, ENSG00000231926, PREPL, NOC4L, GCAWKR, NECTIN4, SZT2, BTBD9, OXTR, AC022819.1,
AC018521.3, PCNA, ZFP28-DT, RHOBTB2-AS1, AC062015.1, FLJ33534, PITPNC1, ENSG00000234262, MIEN1, KCNJ11, PMP22, PIK3CD-AS2, CD101-AS1, H2AC25, DPYSL3, BTN2A2, DUSP6, DNAJC5, SENP8, SDHAF3, FNDC1, EIF5, FST, GLMP, DENND10,
RPSA, PLXNB2, ENSG00000258633, ENSG00000269469, FBXO34, DDIT4L-AS1, ENSG00000227313, EXOSC8, VAV1, RC3H2, ZNF841, MAP4K4, ENSG00000267506, PFKP, LRRC4C, NCEH1, PROS1, LOC730098, MYO15B, COX16, NYAP1, TOR1B, RNU6-1331P, GLUD1, SLC35E4,
CCN3, TIPE1, PLEKHA5, MAP3K7, RS1, PHF3, AL449266.1, AC087481.3, PDHA1, SDCCAG8, CASP4LP, FIBP, ZNF688, AL035427.1, TAF9BP2, AL359962.1, RFT1, UACA, WNT7B, MTNR1A, PRSS22, ABHD13, FEM1A, ZNF84, TPM3P9,
MIR5708, SLC25A19, INSYN1, PSMD7-DT, ZNF324B, RPL4P6, HIGD2B, RAP2B, SMIM29-AS1, AC020922.4, AC005899.8, TMEM170A, LINC01402, AP2A2, VPS37B, CHCHD10, RNU11, SESN3, KAT6B, AC009411.1, PIGBOS1, HDIP1, DBNDD2, NEK8, TARDBP,
ENSG00000233829, ENSG00000260285, LOC124901506, LSG1, ATP1A3, HACL1, TTLL9, KRTAP9-3, AC034223.1, CARHSP1-DT, ENSG00000215146, LINC03040, MRPL13, SHOC1, SFT2D3, AC099687.1, TAF1C, ENSG00000267120, ENSG00000266479, ENSG00000267432, ENSG00000253917, ODAD2, ENSG00000279122, STAG1-DT, ARHGAP21,
RASD2, TSPAN18, BTNL12P, ABO, ZNF585B, ZNF611, CCDC196, SEC14L2, RTN4RL1, ENSG00000279992, WDR74, SAV1, ENSG00000248996, EML1, RNU6-763P, USP50, CDC14A, STIMATE-MUSTN1, BLVRA, VTRNA1-3, B4GAT1-DT, COX7C, ENSG00000267144, SAFB2, AC004917.1,
SPG21, PJVK, TLE1, POR, WDR11-DT, ACRBP, GID8, MRPL54, NPDC1, HENMT1, ZBP1, ENSG00000279029, BTN3A1, AMD1, ZRSR2, TMEM74B, ENSG00000279362, LINC01426, NGRN, EIF5B, ENSG00000225302, UGT1A3, ATP5F1E, ABCF1, AL031651.1,
ARL6IP4, TXNDC9, TIMM10B, PPP6R2, ENSG00000240869, APOOL, RNF187, ENSG00000245694, TMEM237, GOLGA2, WDFY3, AC016405.2, MASTL, PIP5KL1, AKTIP, AL596223.2, MIR5100, NSFL1C, GEMIN7, SNORD45B, AC009309.1, ERP44, SLC6A19, KRT14, ENSG00000230097,
SPATS2, ENSG00000249266, CCDC142, ENSG00000277583, AL353600.1, SPPL2A, NCBP1, TDP1, ZNF793, RPL31P29, RPL19, B4GAT1, LOC124900414, INPP5D, ENSG00000272297, GOLM2, CAP1P2, ENSG00000233782, HMGN5, ENSG00000258072, MGRN1, CBL, ENPP4, SMPD3, LINC00871,
BLTP3B, UBASH3A, BAMBI, LNX2, GS1-24F4.2, RPS6P17, FAM234B, ALX4, ENSG00000277041, CCDC125, KIF2A, ZNHIT6, AC027335.1, RPL27, AC108676.1, AIFM1, RPL35AP10, ENSG00000237643, WDCP, B3GLCT, ETFBKMT, AFDN, CTC1, LAS1L, FANK1-AS1,
LOC105376429, CCNI, PNMA1, CTNNAL1, CD72, LRRC41, MIR375, HHIP-AS1, DOP1A, AURKA, HECTD1, LOC391092, CLSTN1, NDUFB3, AC104640.1, LEKR1, SNORD13, FKBP4, NBPF1, AC016597.2, RSRC2, ITPR1, GPS1, MAGI2, TMEM52,
ENSG00000231468, ASAP1, CDC42SE1, CENPM, HLF, ELP5, KIF11, ZMYND19, SKIC3, ENSG00000253320, DLG3-AS1, ACTL6B, ENSG00000259060, CHGA, ZNF70, SLC30A5, RUSC1-AS1, QPCTL, PROC, TAFA4, STRADA, ENSG00000176222, BCO1, PELP1-DT, TAB3,
LINC03146, B4GALNT2, MUC20, ZBTB45, CD70, TMEM230, CHCHD3, SEH1L, ST3GAL2, SULT2B1, ANKRD16, ENSG00000159216, ENSG00000239899, C3orf80, SNHG16, LINC02453, MPI, VPS54, MIR3195, RPL10A, AC009133.2, ENSG00000182621, TBC1D31, YBX1P4, LINC02609,
GCHFR, LOC105377858, C5orf47, ENSG00000247699, EPB41L4B, AL049794.2, EPHB6, ZC3H6, SPATA33, AC100793.2, UNC119B, DPY19L3-DT, CHODL, ERG, EPHA6, NCCRP1, MFSD2A, ENSG00000263684, AC093484.2, ANGPTL4, AL645465.1, KRT75, ICMT, PGS1, RGS2,
HP1BP3, TCF7L2, TRMT44, HOXA11-AS, SNORA52, CISH, ASAH2B, ENSG00000131885, ENSG00000271600, GRPR, LYPD3, ENSG00000233367, LINC01730, SEC31A, UBE2V2, MZT1, KDM2A, FITM1, AC087623.1, UTP4, KRT39, MANBAL, LINC00706, DTX3L, CHST11,
RBM42, AL139099.1, MOGS, MIR3202-1, CPOX, ENSG00000260173, CDYL, NDUFA1, AC008264.2, LOC101927847, ANKRD34A, ENSG00000271498, TSACC, ENSG00000279881, SRSF1, PRR5, GINM1, MACROD1, AC026202.3, CBX5, SAR1B, PECR, ABT1, GFI1, PRLR,
AL732314.6, MIER2, ENSG00000213513, ENSG00000260990, ECH1, ARHGEF4, ENSG00000237274, NCK1-DT, ELOVL4, HNRNPUL1, FRA10AC1, FAM9C, PYURF, RNA5SP115, TMEM37, ADGRE2, SOWAHC, ELOC, MIR7153, METTL6, STUB1, AC106028.5, CENPX, SCO2, LYL1,
AC009961.1, SUGT1P3, LOC105379178, MIR504, PITX3, GBX1, RPS6KA5, AC026770.1, CXXC1, BMP2K, DEF6, AC108868.2, LINC02048, ENSG00000237499, ENSG00000214999, ZNF414, TM9SF3, TMEM161A, ENSG00000267335, RFX5-AS1, CORO1C, RACK1, SLC60A1, TMEM106A, KASH5,
AC013394.1, TMEM87A, CUX2, IL22RA2, ENSG00000167774, ADAMTS7, ENSG00000269749, THY1, AP006287.2, RET, USP49, AC068205.2, C22orf23, ZER1, TYW1, KAT2B, LINC02613, RBM47-AS1, DTL, SRI, AC092338.1, RNU1-34P, TMEM201, RGS7, TBCC,
ENSG00000280281, SMG9, ANKRD36C, TRAJ24, NDUFS6, LINC00592, CNN3, SSR1P2, H4C5, UBE3C, ENSG00000242507, IFT54, N4BP2, TMEM272, VPS26BP1, FBLN1, OXCT1, ASTN2, ENSG00000225506, GALNT18, BPNT2, PLA2G4E, LOC105371200, AP000640.1, TOX4,
NUDT13, MAK16, UBE2G1, EARS2, IHH, COL23A1, MLST8, SLC33A2, TEX2, DEPTOR, MARF1, IST1, ULK3, STXBP2, AOC4P, RPAP3, FBXW2, AC004870.2, TMEM248, ENSG00000235072, FOXP4-AS1, TUBGCP6, FAM76A, ENSG00000274293, ZNF35,
SYNGR1, CHD6, ANKDD1B, APOBEC3B, HCCS-DT, AC245884.1, CPTP, STK33, AC007991.3, LIMS2, SNX12, TMEM41B, INO80, GMNC, AC093904.1, DOK4, AL355314.1, PGM3, LIG1, AKAP6, ENSG00000228839, CASP6, AC068418.1, TRIM68, ILF2,
ENSG00000228340, SEC13, SLC31A1, ZNF579, LOC100128052, IL12A, ENSG00000267477, FBXL20, ARL5A, AL158207.2, RTL5, LOC732229, RSAD1, TECPR2, MIR3613, MTG1, DISC1, CCDC120, ZNF708, SLC7A8, COX17, AL354892.1, ENSG00000271959, UBAC2-AS1, CLN8,
VNN1, ANKRD54, GLT8D1, NOG, ENSG00000256407, PRMT5, RN7SL525P, CD46P1, ENSG00000272888, SNORD13P3, AC010735.1, AC008395.1, ENSG00000258851, ENSG00000258957, ZNF76, SCGB2A2, PHC2, SEPTIN8, ENSG00000273297, MCM7, ATP6V0C, OR4D10, MLX, CTNNA3, RASAL2,
SLCO5A1, AC008993.3, ASPH, FGF2, MIR3973, RBM43, NR2F1-AS1, RNA5SP195, CDK12, CDH26, PTP4A3, ENSG00000267748, LAMA4, RBMX, TOR4A, AC136469.1, AL512625.2, ZNF724, VMAC, LINC02593, CTR9, RRM2B, AL158211.3, AC008764.6, MAP2K5-DT,
AP001437.1, SLC30A4, ZBTB7B, PREB, MIR759, C6orf136, CLEC9A, FAM20B, ENSG00000280852, RSBN1L, TRIP12, OLA1, ZNF555, TEX41, CD274, AL589765.4, AGO4, RTL6, STAT4-AS1, DDN, AP001157.1, NANP, GSDMB, PDZD7, DCAF17,
RNF8, KRT40, C12orf42, ENSG00000277108, ZSWIM8, METTL16, CYP27A1, ZNF750, ENSG00000255992, ENSG00000205534, PIK3R2, HDHD5-AS1, AL034550.1, DNAAF3, CAB39, ENSG00000116957, ENSG00000227775, ENSG00000249572, KDM2B, AHSA1, FKBP1B, LINC02863, DELEC1, ENSG00000273373
